# Anterior pituitary disorders

Organism: Homo sapiens
Source: Enrichr library PheWeb 2019
Set type: genes mapped to variants associated with a trait
Resource: http://pheweb.sph.umich.edu/

Genes (18):
BCL11A CCDC88A CFAP36 CRNN CYLC2 EFEMP1 FLG2 GABBR2 KLF6 NTN1 PEBP4 PHF20L1 PNPT1 PPP4R3B STPG2 TG TMEM71 TMX3
